Organism: Homo sapiens
Source: Harmonizome dataset Kinase Library Tyrosine Kinome Atlas
Set type: kinase
Association: substrate-kinase associations from high-thorughput and low-thoroughput phosphoproteomics data
Measurement: protein expression by mass spectrometry

Genes (100):
- SLC12A5 (solute carrier family 12 member 5)
- LRBA (LPS responsive beige-like anchor protein)
- TRPC6 (transient receptor potential cation channel subfamily C member 6)
- PSMB4 (proteasome 20S subunit beta 4)
- N4BP3 (NEDD4 binding protein 3)
- GTF2F2 (general transcription factor IIF subunit 2)
- ABCC2 (ATP binding cassette subfamily C member 2)
- SYNCRIP (synaptotagmin binding cytoplasmic RNA interacting protein)
- KCNN1 (potassium calcium-activated channel subfamily N member 1)
- SEC14L2 (SEC14 like lipid binding 2)
- SEC14L3 (SEC14 like lipid binding 3)
- EIF1 (eukaryotic translation initiation factor 1)
- EIF1B (eukaryotic translation initiation factor 1B)
- LST1 (leukocyte specific transcript 1)
- NAALADL2 (N-acetylated alpha-linked acidic dipeptidase like 2)
- PTPRA (protein tyrosine phosphatase receptor type A)
- GRAMD4 (GRAM domain containing 4)
- ROS1 (ROS proto-oncogene 1, receptor tyrosine kinase)
- MRPS27 (mitochondrial ribosomal protein S27)
- EIF3I (eukaryotic translation initiation factor 3 subunit I)
- IL7R (interleukin 7 receptor)
- MYL12B (myosin light chain 12B)
- CD300LB (CD300 molecule like family member b)
- VSTM4 (V-set and transmembrane domain containing 4)
- USP31 (ubiquitin specific peptidase 31)
- DCTN4 (dynactin subunit 4)
- ZCCHC3 (zinc finger CCHC-type containing 3)
- MND1 (meiotic nuclear divisions 1)
- PPP2CA (protein phosphatase 2 catalytic subunit alpha)
- TIMM44 (translocase of inner mitochondrial membrane 44)
- TRIOBP (TRIO and F-actin binding protein)
- ALOX5 (arachidonate 5-lipoxygenase)
- HP1BP3 (heterochromatin protein 1 binding protein 3)
- PDCD5 (programmed cell death 5)
- PTPRE (protein tyrosine phosphatase receptor type E)
- GPATCH11 (G-patch domain containing 11)
- PPP2R5E (protein phosphatase 2 regulatory subunit B'epsilon)
- RCN2 (reticulocalbin 2)
- ACE2 (angiotensin converting enzyme 2)
- ARHGEF40 (Rho guanine nucleotide exchange factor 40)
- PSMA8 (proteasome 20S subunit alpha 8)
- CKS1B (CDC28 protein kinase regulatory subunit 1B)
- DLG3 (discs large MAGUK scaffold protein 3)
- MCC (MCC regulator of Wnt signaling pathway)
- TRPV2 (transient receptor potential cation channel subfamily V member 2)
- SIGLEC10 (sialic acid binding Ig like lectin 10)
- HINT1 (histidine triad nucleotide binding protein 1)
- THEMIS2 (thymocyte selection associated family member 2)
- MCEMP1 (mast cell expressed membrane protein 1)
- IRS4 (insulin receptor substrate 4)
- STAMBPL1 (STAM binding protein like 1)
- PDCD1 (programmed cell death 1)
- PM20D2 (peptidase M20 domain containing 2)
- ESYT2 (extended synaptotagmin 2)
- PDS5B (PDS5 cohesin associated factor B)
- MFAP1 (microfibril associated protein 1)
- PTPN7 (protein tyrosine phosphatase non-receptor type 7)
- TNN (tenascin N)
- RABL6 (RAB, member RAS oncogene family like 6)
- TLK1 (tousled like kinase 1)
- RPL8 (ribosomal protein L8)
- IRS1 (insulin receptor substrate 1)
- PLXDC2 (plexin domain containing 2)
- EML4 (EMAP like 4)
- PPBP (pro-platelet basic protein)
- KLRF2 (killer cell lectin like receptor F2)
- ARHGAP30 (Rho GTPase activating protein 30)
- MUC16 (mucin 16, cell surface associated)
- PARD6B (par-6 family cell polarity regulator beta)
- SON (SON DNA and RNA binding protein)
- GTF2E1 (general transcription factor IIE subunit 1)
- PRMT1 (protein arginine methyltransferase 1)
- IFITM2 (interferon induced transmembrane protein 2)
- TMEM132A (transmembrane protein 132A)
- TIGIT (T cell immunoreceptor with Ig and ITIM domains)
- DYNC1LI2 (dynein cytoplasmic 1 light intermediate chain 2)
- NYAP2 (neuronal tyrosine-phosphorylated phosphoinositide-3-kinase adaptor 2)
- DLG2 (discs large MAGUK scaffold protein 2)
- CLDN4 (claudin 4)
- LURAP1L (leucine rich adaptor protein 1 like)
- SH2D1B (SH2 domain containing 1B)
- TLK2 (tousled like kinase 2)
- DNAJC13 (DnaJ heat shock protein family (Hsp40) member C13)
- CEP170B (centrosomal protein 170B)
- PSMD2 (proteasome 26S subunit ubiquitin receptor, non-ATPase 2)
- FAM167A (family with sequence similarity 167 member A)
- ATXN1 (ataxin 1)
- CENPE (centromere protein E)
- PAFAH1B1 (platelet activating factor acetylhydrolase 1b regulatory subunit 1)
- DNAJC2 (DnaJ heat shock protein family (Hsp40) member C2)
- RGS10 (regulator of G protein signaling 10)
- DDX46 (DEAD-box helicase 46)
- GNL1 (G protein nucleolar 1)
- LILRB1 (leukocyte immunoglobulin like receptor B1)
- CLEC12B (C-type lectin domain family 12 member B)
- SIGLEC9 (sialic acid binding Ig like lectin 9)
- DAZAP2 (DAZ associated protein 2)
- SHROOM1 (shroom family member 1)
- TERB1 (telomere repeat binding bouquet formation protein 1)
- LSM14B (LSM family member 14B)

Set: INSR
insulin receptor. After removal of the precursor signal peptide, the insulin receptor precursor is post-translationally cleaved into two chains (alpha and beta) that are covalently linked. Binding of insulin to the insulin receptor (INSR) stimulates glucose uptake. Two transcript variants encoding different isoforms have been found for this gene. [provided by RefSeq, Jul 2008] (NCBI Entrez Gene Database, 3643)
